# dinucleotide phosphatase activity

Organism: Rattus norvegicus
Source: Gene Ontology annotations
Aspect: molecular function
Evidence codes: IBA biological aspect of ancestor; ISO sequence orthology; ISS sequence or structural similarity; TAS traceable author statement

Catalysis of the reaction: a dinucleotide + H2O = 2 mononucleotides.

Genes annotated directly (2):
- Enpp3 (ectonucleotide pyrophosphatase/phosphodiesterase 3): enables, TAS PMID:9096610
- Enpp1 (ectonucleotide pyrophosphatase/phosphodiesterase 1): enables, ISS; IBA; ISO

Shown not to apply (2):
- Cilp2 (cartilage intermediate layer protein 2): enables, ISO
- Cilp (cartilage intermediate layer protein): enables, ISO

Further genes annotated to more specific terms (7):
Enpp5 Flad1 Nudt12 Nudt13 Nudt17 Nudt6 Selenoo

Identifier: GO:0004551
Synonyms: nucleotide pyrophosphatase activity
Parent terms: is a pyrophosphatase activity
Child terms with annotated genes: NAD+ diphosphatase activity (4); NADPH pyrophosphatase activity (2); NADH pyrophosphatase activity (6); FAD diphosphatase activity (2)
